Organism: Bos taurus
Source: Gene Ontology annotations
Aspect: molecular function
Evidence codes: IBA biological aspect of ancestor; IDA direct assay; IEA electronic annotation; ISS sequence or structural similarity

Genes annotated directly (6):
- CSN2 (casein beta): enables, IDA PMID:12788072; IBA
- G3MYU8: enables, IBA
- SERPINA3-1 (serpin peptidase inhibitor, clade A (alpha-1 antiproteinase, antitrypsin), member 3): enables, IDA PMID:10567388
- LTF (lactotransferrin): enables, IDA PMID:12788072
- PTTG1 (PTTG1 regulator of sister chromatid separation, securin): enables, IBA
- NAIP (NLR family apoptosis inhibitory protein): enables, ISS; IBA

Genes annotated directly: enables, IEA; IBA (5):
CST3, KNG1, P35478, CSTA, LOC512805

Genes annotated directly: enables, IEA (17):
A0AAA9TZ89, AHSG, BIRC6, CST11, CST13, CST6, CST8, CSTL1, FETUB, HRG, LOC101907579, LOC505033, LOC514170, LOC617402, MGC133636, SNCA, SPOCK1

Further genes annotated to more specific terms (1):
- CAST (calpastatin)

GO term: cysteine-type endopeptidase inhibitor activity
Binds to and stops, prevents or reduces the activity of a cysteine-type endopeptidase.
Identifier: GO:0004869
Parent terms: is a endopeptidase inhibitor activity
Child terms with annotated genes: calcium-dependent cysteine-type endopeptidase inhibitor activity (1)
